GO term: cytidine metabolic process
Species: Candida albicans SC5314
Database: Gene Ontology annotations
Description: The chemical reactions and pathways involving cytidine, cytosine riboside, a widely distributed nucleoside.
Identifier: GO:0046087
Synonyms: cytidine metabolism
Parent terms: is a pyrimidine ribonucleoside metabolic process
Aspect: biological process
Evidence codes: IBA biological aspect of ancestor

Genes annotated directly (1):
- FCA1 (cytosine deaminase): involved in, IBA
